Organism: Drosophila melanogaster
Source: Alliance of Genome Resources curated wild-type expression

Genes expressed here (1):
- gce (germ cell-expressed bHLH-PAS): (adult stage, in situ reporter) PMID:28522854

Structure: fan-shaped body layer 6
Sixth-most ventral layer of the fan-shaped body.
Identifier: FBbt:00007493
Synonyms: fan shaped body layer 6
Parent terms: is a fan-shaped body layer; part of adult dorsal fan-shaped body
